S-methylmethionine metabolic process
Escherichia coli K-12, Gene Ontology annotations

The chemical reactions and pathways involving S-methyl-methionine (SMM). SMM can be converted to methionine by donating a methyl group to homocysteine, and concurrent operation of this reaction and that mediated by MMT sets up the SMM cycle.

Identifier: GO:0033477
Synonyms: S-methylmethionine metabolism
Parent terms: is a modified amino acid metabolic process; is a sulfur compound metabolic process
Child terms with annotated genes: S-methylmethionine cycle (1)
Aspect: biological process
Evidence codes: IMP mutant phenotype

Genes annotated directly (1):
- mmuM (homocysteine S-methyltransferase): acts upstream of or within, IMP PMID:9882684
